# L-kynurenine:glyoxylate transaminase activity

Organism: Sus scrofa
Source: Gene Ontology annotations
Aspect: molecular function
Evidence codes: IEA electronic annotation

Catalysis of the reaction: L-kynurenine + glyoxylate = 4-(2-aminophenyl)-2,4-dioxobutanoate + glycine.

Genes annotated directly (2):
- AADAT (aminoadipate aminotransferase): enables, IEA
- KYAT3 (kynurenine aminotransferase 3): enables, IEA

Identifier: GO:0047315
Synonyms: kynurenine-glyoxylate aminotransferase activity; kynurenine-glyoxylate transaminase activity
Parent terms: is a transaminase activity
